nucleotide-excision repair, DNA damage recognition
Gallus gallus, Gene Ontology annotations

The identification of lesions in DNA, such as pyrimidine-dimers, intrastrand cross-links, and bulky adducts. The wide range of substrate specificity suggests the repair complex recognizes distortions in the DNA helix.

Identifier: GO:0000715
Parent terms: is a chromosome organization; part of nucleotide-excision repair
Aspect: biological process
Evidence codes: IBA biological aspect of ancestor

Genes annotated directly (1):
- XPA (XPA, DNA damage recognition and repair factor): involved in, IBA
